Organism: Rattus norvegicus
Source: Gene Ontology annotations
Aspect: biological process
Evidence codes: IBA biological aspect of ancestor; ISO sequence orthology; ISS sequence or structural similarity

Genes annotated directly (6):
- Akap9 (A-kinase anchoring protein 9): involved in, IBA; ISO
- Aspm (assembly factor for spindle microtubules): acts upstream of or within, ISO
- Gpsm2 (G-protein signaling modulator 2): involved in, ISO
- Pafah1b1 (platelet-activating factor acetylhydrolase 1b, regulatory subunit 1): acts upstream of or within, ISO
- Spout1 (SPOUT domain containing methyltransferase 1): involved in, IBA; ISO
- Tbccd1 (TBCC domain containing 1): involved in, ISS; IBA; ISO

GO term: maintenance of centrosome location
Any process in which a centrosome is maintained in a specific location within a cell and prevented from moving elsewhere.
Identifier: GO:0051661
Parent terms: is a centrosome localization; is a maintenance of organelle location
